Organism: Rattus norvegicus
Source: MSigDB C2, Enrichment Map gene sets
Note: members projected from human orthologs

Genes (32):
- Acta1 (actin, alpha 1, skeletal muscle)
- Actn1 (actinin, alpha 1)
- Actn2 (actinin alpha 2)
- Actn3 (actinin alpha 3)
- Bcar1 (BCAR1 scaffold protein, Cas family member)
- Bcr (BCR activator of RhoGEF and GTPase)
- Capn1 (calpain 1)
- Capns1 (calpain, small subunit 1)
- Capns2 (calpain, small subunit 2)
- Cav1 (caveolin 1)
- Crkl (CRK like proto-oncogene, adaptor protein)
- Csk (C-terminal Src kinase)
- Fyn (FYN proto-oncogene, Src family tyrosine kinase)
- Grb2 (growth factor receptor bound protein 2)
- Hras (HRas proto-oncogene, GTPase)
- Itgb1 (integrin subunit beta 1)
- Jun (Jun proto-oncogene, AP-1 transcription factor subunit)
- Map2k1 (mitogen activated protein kinase kinase 1)
- Map2k2 (mitogen activated protein kinase kinase 2)
- Mapk1 (mitogen activated protein kinase 1)
- Mapk3 (mitogen activated protein kinase 3)
- Mapk8 (mitogen-activated protein kinase 8)
- Ppp1r12b (protein phosphatase 1, regulatory subunit 12B)
- Raf1 (Raf-1 proto-oncogene, serine/threonine kinase)
- Rap1a (RAP1A, member of RAS oncogene family)
- Rhoa (ras homolog family member A)
- Shc1 (SHC adaptor protein 1)
- Sos1 (SOS Ras/Rac guanine nucleotide exchange factor 1)
- Tln1 (talin 1)
- Tns1 (tensin 1)
- Vcl (vinculin)
- Zyx (zyxin)

Pathway: BIOCARTA_INTEGRIN_PATHWAY
